# immunodeficiency 13

Organism: Caenorhabditis elegans
Source: Alliance of Genome Resources disease annotations
Evidence codes: IEA electronic annotation

A T cell deficiency characterized by decreased CD4 T-lymphocyte counts that has material basis in heterozygous mutation in the UNC119 gene on chromosome 17q11.2.

Associated genes (1):
- unc-119 (Protein unc-119): implicated via orthology, IEA based on UNC119 (Hsa)

Identifier: DOID:0111987
Synonyms: IMD13
Parent terms: is a autosomal dominant disease; is a T cell deficiency
